cellular hypotonic response
Escherichia coli K-12, Gene Ontology annotations

Any process that results in a change in state or activity of a cell (in terms of movement, secretion, enzyme production, gene expression, etc.) as a result of detection of, or exposure to, a hypotonic environment, i.e. an environment with a lower concentration of solutes than the organism or cell.

Identifier: GO:0071476
Synonyms: cellular hypo-osmotic response
Parent terms: is a hypotonic response; is a cellular response to osmotic stress
Aspect: biological process
Evidence codes: IEP expression pattern

Genes annotated directly (1):
- loiP (metalloprotease LoiP): acts upstream of or within, IEP PMID:22491786
